Organism: Homo sapiens
Source: Enrichr library Rummagene signatures
Set type: gene sets mined from supplementary tables of open-access papers
Resource: https://rummagene.com/

Labelled down (388):
GABARAPL1, KLHL9, EIF2B5, TLCD1, PDLIM5, ADAMTS20, EMILIN2, SESTD1, ATRN, RUSC2, NUDT12, LRRC45, DNAAF4, ENTPD1, ZMYM4, LAMP2, MMP23B, GABPA, XPOT, FGF18, SMIM14, CST3, PLPP1, REPS2, HPX,
ATP8B1, PTPN13, NDUFA12, CCT8, GRPEL1, RSRP1, HTRA1, THBS1, HEATR5B, NAALADL2, CEP120, TPPP, TXN, CHRDL1, COL6A6, GALNT3, RICTOR, TEKT1, PTPN22, CXADR, SMTNL2, CACNA1C, PDLIM3, RBM24, RASGRF2,
FLCN, BPGM, RARA, IRX6, USP5, LRRFIP1, STK38, SYNE3, ABR, PLA2G10, ERC1, SGTA, AGTR1, SPCS3, MAP3K20, SAXO6, C4B_2, PTN, CD44, PITPNM3, GLT1D1, FOXJ1, MGLL, SLC25A4, MUSTN1,
RNF166, TLR5, IL1RAPL1, NRG1, VCL, CFAP92, CTAGE1, STC2, COL4A6, CAMLG, MGAT5, PRDX1, CALCOCO2, LDAF1, CIITA, DNAH12, NHS, METTL9, ZDHHC15, UFM1, COPS8, CYBRD1, MYH11, HACL1, NAA35,
DMRT2, PLEKHO1, MRM2, TMEM41B, RASSF2, PODN, SPHK1, SLC36A4, MUL1, AK3, SPEF2, MCM6, WNT2, CEP78, PARP11, EPHA3, TRIM36, ATP5IF1, DIPK1A, CUTC, MYOM3, MAP3K21, TF, MTARC1, LRRC10B,
GNPDA2, SLC4A4, PDK4, PAPOLA, PIGR, LLGL2, SPCS2, TRPM6, NEDD4L, CNTNAP1, VIPR1, PRUNE2, FBN1, ENG, SEL1L3, MUC13, TCF24, CTAGE9, LPIN1, POSTN, CTAGE15, NSMCE3, TTC6, TMX3, BAG2,
RECK, MYLIP, DSP, PRDM1, CDHR3, CDCA4, C4B, SWT1, FAM120B, IST1, ZC2HC1A, EDC4, SMO, SPON2, ADAMTSL1, PREPL, SPP1, PNPLA2, DMD, CLK3, NUTF2, CREB3L1, LGR4, ATP5MK, TTC12,
MAPKAPK3, LYVE1, DENND4C, SETBP1, TMPO, DESI2, GAS7, ZBTB44, ALPK3, TRIAP1, FHL2, NUP205, EPHA7, TNIK, ANTXR1, RNF123, TBC1D15, ACTG2, GABARAPL3, SEMA3C, CFAP54, USP38, MAPK11, PLPP3, AADAC,
VCAN, UBR5, KDM3A, NHSL1, PPM1A, COL15A1, UNC13B, TNFSF10, THRB, PAICS, KCTD10, CBX7, TGIF1, PSMD13, THADA, TRIO, OVOL2, COL1A2, SLC25A42, PLSCR1, MYLK, DCBLD2, MSL2, SMARCAL1, RPL11,
COMP, MIA2, PGR, MON2, CYP46A1, ABI3BP, TRAT1, NOB1, GAB3, NAA15, PRKAA1, MYO19, YEATS2, SNX9, TMEM183A, PIK3C3, PP2D1, TTC7B, RPS15, PDK1, ILDR2, SARAF, TMEM183BP, TRPV1, UBE4B,
GLIS1, SCEL, APOA1, PDPN, PDE5A, DCN, OLFM1, RASSF6, COL4A5, FGFR2, C4A, SLC25A36, RASGEF1B, LAPTM4B, NUP62, GLO1, PPAT, SLCO2B1, NBEA, MAP1B, ADAM28, EPHX4, CRNKL1, KCNV1, FBLN2,
RMI2, RPL34, ROBO1, CENPI, FGD4, PPDPF, DIP2A, SYCP1, B9D1, CCNG2, CCNT2, IMPA2, PAF1, TK1, LMO3, ADPGK, CH25H, FKBP3, CTDP1, CCDC180, GINM1, LPCAT1, RDH16, KRT19, CLK1,
SHROOM3, SMDT1, SUPT5H, CENPS, DECR1, CAVIN4, MAU2, TM2D1, EFEMP1, PHKB, NCSTN, CYP3A5, SPHKAP, MGAT4A, ROBO2, FLNC, GCNT1, UBE2W, E2F6, ODAD2, LDHA, MIMS2, IKBKB, C7, SHANK2,
SAMD8, CLCN5, EZR, PTPRK, PHIP, ARSK, SF3B1, SLC8A3, RYR2, PROX1, NAPEPLD, CTC1, CIAPIN1, NARF, CTAGE8, FREM3, VSIG1, DNAAF8, CCDC27, METTL8, CIDEC, CRYBG3, KIAA1210, CNTNAP2, CCDC141,
RIN3, MFAP5, TBC1D30, EIF4EBP1, HPGD, RORA, THBS2, DNTTIP2, SERPINI1, DRAM1, ADCY5, RBBP4, KBTBD8, CTAGE4, RHOF, POC1A, RAB36, ADAMTSL3, PROS1, CLDN18, LAMP1, F13A1, PDGFRA, ATP11A, LIG4,
CTAGE6, ZBBX, FSTL1, WNK1, PUS10, JADE3, AGTPBP1, CENPS-CORT, ANKRD6, RPS3, ITGB6, FNDC1, ICA1

Gene list: PMC7892974-Table 9.XLSX-down F-AF Vs L-AF-Unnamed 1
Study: PMC7892974
